# regulation of cell differentiation

Organism: Danio rerio
Source: Gene Ontology annotations
Aspect: biological process
Further genes annotated only to more specific terms: 321
Evidence codes: IBA biological aspect of ancestor; IEA electronic annotation

Any process that modulates the frequency, rate or extent of cell differentiation, the process in which relatively unspecialized cells acquire specialized structural and functional features.

Genes annotated directly (2):
- plekhb1 (pleckstrin homology domain containing B1): involved in, IBA
- ptbp1b (polypyrimidine tract binding protein 1b): involved in, IBA

Genes annotated directly: involved in, IEA (30):
abl1, fgfr1a, fgfr1b, fgfr2, gdnfa, kat8, ptena, ptenb, si:cabz01021426.2, si:cabz01054394.5, si:cabz01069013.3, si:ch73-120g24.4, si:ch73-144d13.4, si:ch73-158p21.7, si:ch73-266f23.4, si:dkey-182i3.10, si:dkey-182i3.8, si:dkey-77f5.8, si:dkeyp-53d3.3, smyd5, wu:fa05b01, wu:fc30c06, wu:fe17e08, zbtb16a, zbtb16b,
zgc:171604, zgc:173624, zgc:174564, zgc:194215, znf569l

Identifier: GO:0045595
Parent terms: is a regulation of developmental process; is a regulation of cellular process
Regulates: regulates cell differentiation
Child terms with annotated genes: regulation of epithelial to mesenchymal transition (13); regulation of epithelial cell differentiation (18); regulation of chondrocyte differentiation (14); negative regulation of cell differentiation (70); positive regulation of cell differentiation (124); regulation of fat cell differentiation (4); regulation of myoblast differentiation (8); regulation of neuron differentiation (40); regulation of osteoblast differentiation (11); regulation of glial cell differentiation (10); regulation of pigment cell differentiation (11); regulation of muscle cell differentiation (27); regulation of cell development (161); regulation of hematopoietic progenitor cell differentiation (29); regulation of endodermal cell differentiation (10); regulation of cardiocyte differentiation (3); regulation of mesodermal cell differentiation (5); regulation of stem cell differentiation (25); regulation of skeletal muscle cell differentiation (3); regulation of tendon cell differentiation (1); regulation of vasculogenesis (6)
